Organism: Homo sapiens
Source: Enrichr library Orphanet Augmented 2021
Set type: genes associated with a disease
Resource: http://www.orphadata.org/

Genes (101):
- NXPE3 (neurexophilin and PC-esterase domain family member 3)
- SLC8A1 (solute carrier family 8 member A1)
- DOCK10 (dedicator of cytokinesis 10)
- REV3L (REV3 like, DNA directed polymerase zeta catalytic subunit)
- BOD1L1 (biorientation of chromosomes in cell division 1 like 1)
- MYO5A (myosin VA)
- SGTB (small glutamine rich tetratricopeptide repeat co-chaperone beta)
- KIF1B (kinesin family member 1B)
- WDR7 (WD repeat domain 7)
- PIKFYVE (phosphoinositide kinase, FYVE-type zinc finger containing)
- MACF1 (microtubule actin crosslinking factor 1)
- ABR (ABR activator of RhoGEF and GTPase)
- NIN (ninein)
- PAFAH1B1 (platelet activating factor acetylhydrolase 1b regulatory subunit 1)
- CDK17 (cyclin dependent kinase 17)
- USP34 (ubiquitin specific peptidase 34)
- INPP4A (inositol polyphosphate-4-phosphatase type I A)
- OGFRL1 (opioid growth factor receptor like 1)
- SYT11 (synaptotagmin 11)
- IDS (iduronate 2-sulfatase)
- CLASP2 (cytoplasmic linker associated protein 2)
- CEP170 (centrosomal protein 170)
- PJA2 (praja ring finger ubiquitin ligase 2)
- ARHGAP31 (Rho GTPase activating protein 31)
- DPYSL2 (dihydropyrimidinase like 2)
- TANC2 (tetratricopeptide repeat, ankyrin repeat and coiled-coil containing 2)
- HOOK3 (hook microtubule tethering protein 3)
- BRAF (B-Raf proto-oncogene, serine/threonine kinase)
- HIVEP2 (HIVEP zinc finger 2)
- CHD9 (chromodomain helicase DNA binding protein 9)
- SYNJ1 (synaptojanin 1)
- SAMD8 (sterile alpha motif domain containing 8)
- SLC6A17 (solute carrier family 6 member 17)
- DMXL1 (Dmx like 1)
- SYNE1 (spectrin repeat containing nuclear envelope protein 1)
- AKT3 (AKT serine/threonine kinase 3)
- BLTP1 (bridge-like lipid transfer protein family member 1)
- INSYN2B (inhibitory synaptic factor family member 2B)
- DNAAF9 (dynein axonemal assembly factor 9)
- VPS53 (VPS53 subunit of GARP complex)
- TTBK2 (tau tubulin kinase 2)
- APC (APC regulator of Wnt signaling pathway)
- TAOK1 (TAO kinase 1)
- PLEKHM3 (pleckstrin homology domain containing M3)
- DDHD1 (DDHD domain containing 1)
- SSH1 (slingshot protein phosphatase 1)
- RAB11FIP2 (RAB11 family interacting protein 2)
- HERC1 (HECT and RLD domain containing E3 ubiquitin protein ligase family member 1)
- RUFY2 (RUN and FYVE domain containing 2)
- RUFY3 (RUN and FYVE domain containing 3)
- VPS41 (VPS41 subunit of HOPS complex)
- MYO9A (myosin IXA)
- DMXL2 (Dmx like 2)
- GPATCH2L (G-patch domain containing 2 like)
- DNM3 (dynamin 3)
- SRPK2 (SRSF protein kinase 2)
- GNPTAB (N-acetylglucosamine-1-phosphate transferase subunits alpha and beta)
- KIDINS220 (kinase D interacting substrate 220)
- SLC4A8 (solute carrier family 4 member 8)
- ZNF365 (zinc finger protein 365)
- MYCBP2 (MYC binding protein 2)
- ASH1L (ASH1 like histone lysine methyltransferase)
- CPEB2 (cytoplasmic polyadenylation element binding protein 2)
- KLC1 (kinesin light chain 1)
- PCNX2 (pecanex 2)
- TMOD2 (tropomodulin 2)
- BRD10 (bromodomain containing 10)
- DYNC1H1 (dynein cytoplasmic 1 heavy chain 1)
- AKAP11 (A-kinase anchoring protein 11)
- SECISBP2L (SECIS binding protein 2 like)
- ZNF25 (zinc finger protein 25)
- NAV3 (neuron navigator 3)
- MTMR9 (myotubularin related protein 9)
- ULK2 (unc-51 like autophagy activating kinase 2)
- CCDC88A (coiled-coil and HOOK domain protein 88A)
- KATNAL1 (katanin catalytic subunit A1 like 1)
- CLASP1 (cytoplasmic linker associated protein 1)
- TULP4 (TUB like protein 4)
- WDR47 (WD repeat domain 47)
- DSTYK (dual serine/threonine and tyrosine protein kinase)
- KCNA2 (potassium voltage-gated channel subfamily A member 2)
- BMPR2 (bone morphogenetic protein receptor type 2)
- CDS2 (CDP-diacylglycerol synthase 2)
- ERC1 (ELKS/RAB6-interacting/CAST family member 1)
- CDKL5 (cyclin dependent kinase like 5)
- DIP2B (DIP2 acetate--CoA ligase B (putative))
- SNX30 (sorting nexin family member 30)
- INPP5F (inositol polyphosphate-5-phosphatase F)
- VPS13C (vacuolar protein sorting 13 homolog C)
- SPAG9 (sperm associated antigen 9)
- PCNX1 (pecanex 1)
- SPTAN1 (spectrin alpha, non-erythrocytic 1)
- EPG5 (ectopic P-granules 5 autophagy tethering factor)
- AAK1 (AP2 associated kinase 1)
- ARHGEF9 (Cdc42 guanine nucleotide exchange factor 9)
- EPS15 (epidermal growth factor receptor pathway substrate 15)
- QKI (QKI, KH domain containing RNA binding)
- CCSER2 (coiled-coil serine rich protein 2)
- ZMAT3 (zinc finger matrin-type 3)
- FAM13B (family with sequence similarity 13 member B)
- SNX29 (sorting nexin 29)

Gene list: Neuroectodermal melanolysosomal disease ORPHA:33445
